Organism: Homo sapiens
Source: ChEA3 tissue library, pancreas
Content: genes co-expressed with the factor in samples of this tissue

Co-expressed genes (300):
RRAGC, RBM3, FAM168B, YKT6, DDX21, OSGIN2, LSM14A, C2orf69, NUS1, VAMP3, MSANTD3, ZFP91, WDR45B, SNX9, SF3B2, UBE2FP1, TADA2B, FUBP3, RRN3, FAM199X, NAA50, GNA12, TWF1, PPM1B, TGFBRAP1,
TBK1, UBA2, FBXO45, TAF5L, GDE1, TBC1D15, TOMM20, EIF5A2, KRR1, DHX32, UBR7, KLF11, E2F6, WBP11, TCEA1, GPRIN1, C8orf33, YES1, ZNF354A, CFAP184, TRMT6, ARMC1, CFAP97, CDV3, NUP98,
SH3GLB1, FBXW11, AAGAB, USP12, RNF38, ETF1, PARN, KBTBD2, FOXJ3, SPRED2, USP7, MAPKAPK2, FUT5, MIEF1, CUL3, HUS1B, ANKRD18EP, PSMD11, PHC2, SYCE2, PPP1R8, FYTTD1, LHX3, RAB11FIP5, UBE2J1,
UBE2D2, URI1, NR1D2, CEP20, CRY1, SRXN1, HNRNPK, THAP12, CCT6A, HNRNPM, GARS1, XRCC6, BTBD1, ABCE1, OSTM1, TXNRD1, BLTP3B, SZRD1, CHMP4B, YWHAQ, EIF4G2, LRRC3C, ACTR2, PNO1, UBE2G1,
MTMR2, KCTD18, RBM27, CNBP, SIRT1, DAZAP2, OSGIN1, FAF2, PTP4A2, ASS1P12, HNRNPR, ZNF639, BCL7B, YRDC, NFKBIB, ZBTB24, ARL8B, BCL2L11, UBE2R2, ADO, EID2, CBFB, SYNCRIP, ABRAXAS2, RP11-779O18.2,
CEBPG, SMN2, RP11-872D17.8, TATDN2, SH2B3, HSPA9, ZNF664, CTDSPL2, CCNY, MCMBP, HMGB3P24, PAIP1, UBQLN1, RPF1, PERP, API5, EOGT, PSMC1, RP11-561N12.5, HSF2, ALAS1, ATXN1L, SENP1, EIF2A, MED29,
PP2D1, DCLRE1A, BIRC2, EIF4H, CNTF, ELK3, PRPF19, ZNF263, CUL1, KPNA1, RNF19B, LIMS4, C10orf88, DENND6A, CCP110, VAMP7, AC069282.6, WDR26, SMIM13, MAPK6, PSMD12, SF3A1, PDCD2, SSH1, LTAP1,
NOL10, PITX3, LRRC58, C5orf22, VPS26B, PARL, GOLGA5, SS18, PPP6C, ZNF317, IPPK, BHLHE41, TCP1, PTGES3, HS2ST1, BCAP29, NUCLEOLIN, SAP30L, PIK3CB, SSMEM1, ALKBH5, RPL30, TOMM70, NRF1, NRG2,
BPNT2, FHIP2A, AC012358.4, PALB2, IMPA1, RAB5A, ZNF365, POLR1E, WDR37, ZFAND3, ANKRD40, DSTN, RAB11FIP2, HMOX1, TMEM9B, UBE2K, SLC25A32, MDC1, CTDNEP1, POLE3, RP11-110I1.5, RRS1, WDR43, LANCL2, HMX3,
SBDS, ZNF853, NAT16, UTP18, MSL2, MOB4, METAP2, STRAP, ZNF256, VBP1, MTM1, RSL1D1, SGPP1, NUP153, DCLK2, PRDM4, FAM76B, TFG, GCLC, MTHFD1L, KPNA4, ZNF800, TSR1, HSP90AB1, DDX43,
TATDN2P2, TCAF2P1, GNA13, JUND, IPO7, RBBP8, ATF4, ATMIN, NUDT11, HTATSF1, ZUP1, VAPA, WTAP, ALYREF, LRRC8C, TEF, PDXP, ATAD1, BARX1, GNL2, SEC63, H3P4, RAB39B, MAP3K2, USP39,
UBE2Q1, RSL24D1, PRR35, PAF1, PPTC7, IPMK, MOB1A, DEK, AFG3L2, LDLRAD3, SLBP, NCEH1, FOXO1B, SFPQ, OPA1, AKIRIN1, LRRC8B, GTF3C4, ASB7, PPP3R1, RFLNB, SMARCE1, EMD, MMGT1, DHX9

Transcription factor: KCMF1 (potassium channel modulatory factor 1)
